Gene set: PMC9892899-Table 4.docx-4-AR AR
Species: Homo sapiens
Database: Enrichr library Rummagene transcription factors
Study: PMC9892899
Set type: gene sets mined from supplementary tables of open-access papers
Resource: https://rummagene.com/

Genes (10):
BRCA2 PTCH1 STK11 PALB2 FANCA MET NBN FGFR4 RICTOR CDKN2A
